Organism: Mus musculus
Source: Gene Ontology annotations
Aspect: biological process
Evidence codes: IBA biological aspect of ancestor; IEA electronic annotation; IMP mutant phenotype; ISO sequence orthology; ISS sequence or structural similarity

Genes annotated directly (9):
- Axl (AXL receptor tyrosine kinase): involved in, IEA; ISO
- Cd74 (CD74 antigen (invariant polypeptide of major histocompatibility complex, class II antigen-associated)): involved in, IMP PMID:12782713; IBA; IEA; ISO
- Gas6 (growth arrest specific 6): involved in, ISS; IEA; ISO
- Il7 (interleukin 7): involved in, IEA; ISO
- Pafah1b1 (platelet-activating factor acetylhydrolase, isoform 1b, subunit 1): acts upstream of or within, IMP PMID:22073305
- Parp9 (poly (ADP-ribose) polymerase family, member 9): involved in, IEA
- Ripk2 (receptor (TNFRSF)-interacting serine-threonine kinase 2): acts upstream of or within, IMP (positively regulates cytokine-mediated signaling pathway) PMID:11894097
- Trim44 (tripartite motif-containing 44): involved in, ISO
- Tslp (thymic stromal lymphopoietin): involved in, IBA; ISO

Further genes annotated to more specific terms (57):
- Adam10 (a disintegrin and metallopeptidase domain 10)
- Adam17 (a disintegrin and metallopeptidase domain 17)
- C1qtnf4 (C1q and tumor necrosis factor related protein 4)
- Casp1 (caspase 1)
- Casp4 (caspase 4, apoptosis-related cysteine peptidase)
- Cd300lf (CD300 molecule like family member F)
- Cd40 (CD40 antigen)
- Cdk5r1 (cyclin dependent kinase 5, regulatory subunit 1)
- Cpne1 (copine I)
- Crebrf (CREB3 regulatory factor)
- Csf1 (colony stimulating factor 1 (macrophage))
- Cxcr4 (C-X-C motif chemokine receptor 4)
- Edn1 (endothelin 1)
- Ezr (ezrin)
- Fadd (Fas associated via death domain)
- Gfi1 (growth factor independent 1 transcription repressor)
- Hif1a (hypoxia inducible factor 1, alpha subunit)
- Hpx (hemopexin)
- Hspa1a (heat shock protein family A (Hsp70) member 1A)
- Hspa1b (heat shock protein family A (Hsp70) member 1B)
- Igtp (interferon gamma induced GTPase)
- Ikbke (inhibitor of kappaB kinase epsilon)
- Il1r1 (interleukin 1 receptor, type I)
- Irf3 (interferon regulatory factor 3)
- Irf7 (interferon regulatory factor 7)
- Irgm1 (immunity-related GTPase family M member 1)
- Irgm2 (immunity-related GTPase family M member 2)
- Laptm5 (lysosomal-associated protein transmembrane 5)
- Lsm14a (LSM14A mRNA processing body assembly factor)
- Mavs (mitochondrial antiviral signaling protein)
- Med1 (mediator complex subunit 1)
- Mmp12 (matrix metallopeptidase 12)
- Mmp8 (matrix metallopeptidase 8)
- Nlrc5 (NLR family, CARD domain containing 5)
- Nlrp6 (NLR family, pyrin domain containing 6)
- Nrdc (nardilysin convertase)
- Parp14 (poly (ADP-ribose) polymerase family, member 14)
- Prkn (parkin RBR E3 ubiquitin protein ligase)
- Rbm47 (RNA binding motif protein 47)
- Ripk1 (receptor (TNFRSF)-interacting serine-threonine kinase 1)
- Rnf185 (ring finger protein 185)
- Rnf220 (ring finger protein 220)
- Sting1 (stimulator of interferon response cGAMP interactor 1)
- Tbk1 (TANK-binding kinase 1)
- Ticam2 (TIR domain containing adaptor molecule 2)
- Traf2 (TNF receptor-associated factor 2)
- Trem2 (triggering receptor expressed on myeloid cells 2)
- Trim32 (tripartite motif-containing 32)
- Trim41 (tripartite motif-containing 41)
- Trim56 (tripartite motif-containing 56)
- Trim6 (tripartite motif-containing 6)
- Txk (TXK tyrosine kinase)
- Ube2k (ubiquitin-conjugating enzyme E2K)
- Usp27x (ubiquitin specific peptidase 27, X chromosome)
- Usp29 (ubiquitin specific peptidase 29)
- Wnt5a (WNT family member 5A)
- Zbp1 (Z-DNA binding protein 1)

GO term: positive regulation of cytokine-mediated signaling pathway
Any process that activates or increases the frequency, rate or extent of a cytokine mediated signaling pathway.
Identifier: GO:0001961
Synonyms: positive regulation of cytokine and chemokine mediated signaling pathway; positive regulation of cytokine mediated signaling pathway; positive regulation of cytokine mediated signalling pathway; up regulation of cytokine mediated signaling pathway; up-regulation of cytokine mediated signaling pathway; upregulation of cytokine mediated signaling pathway
Parent terms: is a regulation of cytokine-mediated signaling pathway; is a positive regulation of signal transduction; is a positive regulation of response to cytokine stimulus
Regulates: positively regulates cytokine-mediated signaling pathway
Child terms with annotated genes: positive regulation of type II interferon-mediated signaling pathway (8); positive regulation of type I interferon-mediated signaling pathway (21); positive regulation of chemokine-mediated signaling pathway (3); positive regulation of interleukin-6-mediated signaling pathway (3); positive regulation of interleukin-2-mediated signaling pathway (1); positive regulation of prolactin signaling pathway (1); positive regulation of interleukin-4-mediated signaling pathway (3); positive regulation of macrophage colony-stimulating factor signaling pathway (1); positive regulation of tumor necrosis factor-mediated signaling pathway (15); positive regulation of interleukin-17-mediated signaling pathway (1); positive regulation of macrophage migration inhibitory factor signaling pathway (2); positive regulation of interleukin-18-mediated signaling pathway (3); positive regulation of interleukin-1-mediated signaling pathway (1)
